Organism: Gallus gallus
Source: Gene Ontology annotations
Aspect: biological process
Evidence codes: IEA electronic annotation

Genes annotated directly (2):
- EMP2 (epithelial membrane protein 2): involved in, IEA
- RFTN1 (raftlin, lipid raft linker 1): involved in, IEA

Further genes annotated to more specific terms (5):
- ILK (integrin linked kinase)
- PACSIN2 (protein kinase C and casein kinase substrate in neurons 2)
- CAV3 (caveolin 3)
- CAV1 (caveolin 1)
- CAV2 (caveolin 2)

GO term: membrane raft assembly
The aggregation, arrangement and bonding together of a set of components to form a membrane raft, a small (10-200 nm), heterogeneous, highly dynamic, sterol- and sphingolipid-enriched membrane domains that compartmentalizes cellular processes.
Identifier: GO:0001765
Synonyms: lipid raft assembly
Parent terms: is a membrane raft organization; is a membrane assembly
Child terms with annotated genes: plasma membrane raft assembly (6)
